# Granulocyte, Cerebellum

Organism: Mus musculus
Source: CellMarker 2.0
Tissue: Cerebellum
Condition: normal

Marker genes (1):
- Lyz2 (lysozyme 2): experiment (PMID 30923225)

Cell Ontology: CL:0000094
Papers: Slide-seq: A Scalable Technology for Measuring Genome-Wide Expression at High Spatial Resolution. Science (New York, N.Y.) 2019 (PMID 30923225)
